ethanol binding
Macaca mulatta, Gene Ontology annotations

Binding to ethanol, CH(3)-CH(2)-OH.

Identifier: GO:0035276
Parent terms: is a anion binding; is a alcohol binding
Aspect: molecular function
Evidence codes: IEA electronic annotation

Genes annotated directly (1):
- PRKCE (protein kinase C epsilon): enables, IEA
